Organism: Candida albicans SC5314
Source: Gene Ontology annotations
Aspect: biological process
Evidence codes: IBA biological aspect of ancestor

Genes annotated directly (2):
- CAALFM_C205830CA (Hsp90 cochaperone): involved in, IBA
- CAALFM_CR04110WA: involved in, IBA

GO term: box H/ACA snoRNP assembly
The aggregation, arrangement and bonding together of proteins and a box H/ACA snoRNA to form a box H/ACA small nucleolar ribonucleoprotein (snoRNP) complex.
Identifier: GO:0000493
Synonyms: box H/ACA small nucleolar ribonucleoprotein complex assembly
Parent terms: is a small nucleolar ribonucleoprotein complex assembly
